Organism: Danio rerio
Source: Gene Ontology annotations
Aspect: molecular function
Evidence codes: IBA biological aspect of ancestor; IDA direct assay; IEA electronic annotation

Genes annotated directly (5):
- cngk: enables, IDA PMID:26650356
- kcnd3: enables, IDA PMID:18261223; IEA
- kcnh1a: enables, IDA PMID:22927438; IEA
- kcnh1b: enables, IDA PMID:22927438; IEA
- kcnh3: enables, IDA PMID:22230959; IDA PMID:28443815; IEA; IBA

Genes annotated directly: enables, IEA; IBA (5):
- hcn3
- hcn4l
- kcnh5b
- hcn4
- hcn2b

Genes annotated directly: enables, IEA (52):
hcn1 kcna10a kcna10b kcna1a kcna1b kcna2a kcna2b kcna3a kcna3b kcna4 kcna5 kcna7 kcnab1a kcnab1b kcnab2a kcnab2b kcnb1 kcnb2a kcnb2b kcnc1b kcnc3a kcnc3b kcnd1 kcnd2 kcne4
kcnf1b kcng2 kcng3 kcng4a kcng4b kcnh2a kcnh2b kcnh4b kcnh7a kcnh7b kcnh8 kcnq1.1 kcnq1.2 kcnq2a kcnq2b kcnq3 kcnq4 kcnq5a kcnq5b kcnv1 kcnv2a kcnv2b si:ch73-334d15.4 si:dkey-43k4.5 si:rp71-39b20.4
snap25a snap25b

Further genes annotated to more specific terms (32):
kcnj16a, kcnj15, kcnk9, kcnj10a, kcnj1a.6, kcnj6, pkd2, kcnj1a.3, kcnk3a, kcnj14, kcnk20, kcnj5, kcnj19b, kcnj1a.4, kcnj9, kcnk10b, kcnj1a.2, abcc9, kcnj3a, kcnj2b, kcnj19a, kcnk1b, kcnj1a.1, kcnj20, kcnk3b,
kcnk6, kcnj12b, kcnj12a, kcnj10b, kcnj4, kcnj3b, kcnk12l

GO term: voltage-gated potassium channel activity
Enables the transmembrane transfer of a potassium ion by a voltage-gated channel. A voltage-gated channel is a channel whose open state is dependent on the voltage across the membrane in which it is embedded.
Identifier: GO:0005249
Synonyms: voltage gated potassium channel activity; voltage-dependent potassium channel activity; voltage-gated potassium ion channel activity; voltage-sensitive potassium channel
Parent terms: is a potassium channel activity; is a voltage-gated monoatomic cation channel activity
Child terms with annotated genes: inward rectifier potassium channel activity (23); delayed rectifier potassium channel activity (14); open rectifier potassium channel activity (2); outward rectifier potassium channel activity (12); voltage-gated potassium channel activity involved in cardiac muscle cell action potential repolarization (1)
